# Telomeric Proteins/NFKB Positive Feedback Interplay in Cancer

Organism: Homo sapiens
Source: Enrichr library Elsevier Pathway Collection
Set type: genes taking part in a curated pathway
Resource: http://www.transgene.ru/disease-pathways/

Genes (12):
NFKB1 RELA NFKBIA REL IKBKG TERF2IP MAP3K7 IKBKB MYC ELP1 TERT CHUK
